# Tbx19 (T-box 19)

Organism: Mus musculus
Source: ChIP-Atlas target genes
Method: ChIP-seq peaks within 1 kb of the transcription start site, averaged over public experiments; at most 1,000 genes are listed

Genes ranked by mean peak score (1000):
Rassf5, Pomc, Emb, Arsg, Pomt2, Gstz1, Suco, Kifc3, Nkiras2, Fdxr, Mug1, Dapk3, Pms2, Aimp2, Mrpl1, Rab23, Arg1, Kif12, Hsph1, Phf19, Tmem9, Ankrd6, Mmachc, Ccdc163, Sacm1l,
Fbxl19, Adrm1, 2010315B03Rik, Or10g7, Sugp2, Armc6, Slc20a1, Rab3gap2, Ddo, Txnl4a, Naa12, Herc2, Spop, Aldh3a2, Mnt, Sh3bgr, Wdr25, Wars1, Eprs1, Tmem147, Gamt, Dhcr7, Psma2, Mrpl32, Ubr4,
Trpv2, Mob4, Tmcc3, Zfp12, Cipc, Poglut2, Bivm, Pomt1, Trmt13, Chga, Asmt, Prkar1a, Sart3, Iscu, Lrrc8a, Tk1, Afmid, Akap10, Fkbp14, Oasl1, Ocstamp, Ift140, Cramp1, Tle4, Pafah2,
Taf1a, Atxn7, Sprtn, Exoc8, Btrc, Eml6, Cd55, Resp18, Dync1li1, Sesn2, Tmcc2, Sppl2b, Lsm7, Hp1bp3, St8sia4, Rnf38, Srsf1, Ehmt1, Synpo, Asph, Mettl22, Isg20, Edem3, Wdr18, Alas1,
Hace1, Tubd1, Rps6kb1, Usp37, Cnot9, Ints13, Fgfr1op2, Pola2, Nup50, Oxnad1, Dph3, Arpc1a, Tmem250, Cdk18, Spdye4b, Rbak, Slc9d1, Dcun1d2, Abl1, Kpna7, Zfhx4, Ampd3, Crtc1, Wipi2, Myt1,
Rapgef6, Bpnt1, Tsga10, Wfdc16, Hepacam2, Tob1, Nadk, Rpl19, Usp36, Zfp386, Syt11, Yeats4, Prmt5, Nbr1, Brca1, Sf3b1, Alkbh5, Zc3h8, Cabp7, Zbtb41, Abhd11, Hinfp, Lmbrd1, Mrs2, Mvd,
Gjb3, Spint2, Fam149a, Rasa3, Ranbp1, Zfp638, Rab8b, Tmed4, Upf1, Pou2f1, Mlst8, Ap2a1, Arhgef9, Ccng2, Ccdc93, Saysd1, Stx12, Ky, Herc4, Hlcs, Zbtb21, Phyhipl, Fnbp4, Get1, Golph3l,
Lims1, 2310033P09Rik, Cltc, H3c6, Vwa2, Acaa1a, Ccser2, Vps51, Dhx34, Hnrnph1, Kif5c, Kxd1, Spag9, Thop1, Stil, Jmjd1c, Hif3a, Wdsub1, Rab33b, Preb, Cep85, Phf12, Ilrun, Smyd3, Six6,
Tmem201, Amer3, Rwdd2b, Rab39a, Ppt1, Bcas2, Bahcc1, Kmt5c, Cog6, Rabif, Sap18b, Sap18, Gfm1, Ccdc171, Cdt1, Cbfa2t3, Thap12, Dscc1, Lrig1, Wnt5b, Ints3, Iqcc, Rab18, Cox5b, Cc2d1a,
Brme1, Pgap1, Snx17, Eif2b4, Brap, Acad10, Slc35b4, Srrm1, Hamp2, Eid1, Kdm3a, Trappc9, Dynlt2a2, Dynlt2a3, Xpo5, Polh, Cdhr17, Agap1, Ankrd26, Irf7, Zcwpw1, Mepce, Safb2, Safb, Spata31e2,
Gck, Zfp68, Specc1l, Dffb, Cep104, Sae1, Gmcl1, Eapp, Mmaa, Tcte3, Map4k1, Eif3k, Gpr151, Bmf, Snrnp70, Tedc1, Zfp954, Rad23a, Ermard, Slc7a6, Ndrg3, Spg7, Tubg1, Retreg3, Cldn23,
Ermardl2, Trim23, Trappc13, Shld3, Ccdc33, Ermardl1, Cdc34, Gcfc2, Schip1, Naaa, Dtx2, Bmal1, Mbd1, Snrnp200, 1810024B03Rik, Hibadh, Gria2, Trp73, Ndufb10, Abca8b, Spc24, Phc1, Snap47, Jmjd4, Peak1,
Hmg20a, Fbxo10, Hbp1, Ccdc17, Gspt1, Polr2b, Noa1, Uba52, Slc60a2b, Dapp1, Atxn2l, Mettl8, Mcrs1, Dcaf17, Mtch2, Cherp, Aftph, Wdr12, Carf, Ap3m2, Rpl27, Pglyrp2, Mycbp, Fkbp1a, Mrpl30,
Mitd1, Czib, Usf3, Txndc11, Snap23, Xpa, Pak3, Hspa9, Glo1, Tbc1d15, Pin1, Mtg1, Pagr1a, Myd88, Dhx9, Tmem106b, Polr1d, Lnx2, Ccdc62, Rexo4, Snx10, Trpc4ap, Gars1, Foxa2, Lsg1,
Ptar1, Zfp318, Vapb, Prim1, Sdccag8, Fbrs, Cep170, Ccm2, Pcgf1, Pls3, Kcnc1, Iftap, Mrpl45, Mga, Ncald, Miga2, Man1b1, Akap8, Btbd17, Nudcd1, Kcnip2, Eny2, Rassf1, Wbp1l, Tnfaip1,
Ift20, Mok, Hjurp, Ccdc162, A730008H23Rik, Esrra, Sap30bp, Recql5, Hmgn1, Josd2, Cdc7, Zfp146, H2aj, Cdk5rap3, Bcar3, Cenpu, Banp, Aacs, Cisd1, Mybpc1, Zfp882, 3110040N11Rik, Zbtb40, Smarca4, Dpf2,
Bbs2, Scpep1, Selenot, Sdha, Ccdc127, Gtf3c1, Katnip, Prelid3b, Ptprf, Tgif1, Timm50, Khdc4, Atp5f1d, Mypop, Smim11, Xbp1, Abi2, Rab14, Fignl1, Arid3b, Msh3, Dhfr, Rab35, Mcph1, Sumf2,
Sdf4, B3galt6, Sf3a2, Ppm1b, Plekhj1, Parp6, Mbd3, Harbi1, Cyp2s1, Atg13, Selenoi, Garin5a, Emc10, Gsn, Gon4l, Sgta, Cep295, Mrpl54, Efna1, Dcaf1, Abcf3, Rab8a, Bbx, Rubcn, Rad21,
Fyttd1, Zbtb43, Tsacc, Cct3, Man2c1, Eif3a, D2hgdh, 2310061I04Rik, Rhno1, Foxm1, Sdhaf4, Xrn1, Taf5, Fam177a2, Fam177a, Arpc2, Rps29, Elavl4, Pkn3, Agbl5, Tm9sf2, Thumpd3, Lcmt1, Gdpd1, Taar4,
Pds5b, Tmem131, Mib2, Nr1d1, Nadsyn1, Ccdc12, Ptk2, AU041133, Mis18bp1, Hsf1, Bop1, Rpa2, Eif5a, Rabl6, Dio1, Tarbp1, Septin2, Hdlbp, Ccn6, Timm13, Mthfd1, Cabp1, Tmem120b, Leng8, Pde4b,
P4ha1, Tmem126a, Rbm25, Ctbp1, Prmt2, Fam222b, 2300009A05Rik, Zfp433, Gm32687, Ccdc166, Rock1, Tmed3, Scn5a, Mtrr, Fastkd3, Tle1, Mical3, Ift172, Atp6v0e2, Rad23b, Zc3h18, Tlk2, Actr3, Rsbn1, Ppil4,
Pigs, Hexim2, Nomo1, Kash5, Immt, Anapc11, Alyref, Abcc5, Mknk2, Oxr1, Tssk6, Ndufa13, Isyna1, Cisd3, Acp1, Dtd1, Ipmk, Slc3a2, Rida, Pop1, Pgam1, Csrp3, Trib1, Snrpd2, Qpctl,
Trp63, Otulin, Ranbp3, Otud4, Polr2j, Acad12, Tshz2, Susd6, Lrp8, Tigd5, Eef1d, Il1r1, Zc3h6, Ddr1, Ncam1, Cds1, Zfp873, Xrcc2, Golga7, Tuba1b, Rpl22l1, Mrpl21, Ighmbp2, Egf, Rrm2,
Zfp664, Ccni, Ccdc92, 2010109A12Rik, Tmem33, Sez6l2, Retreg1, Cyp20a1, Cacybp, Asphd1, Aifm1, Stim2, Zfp524, Smarcb1, Mthfsd, Fiz1, Cep120, Capn9, Opa1, Zmym4, Usp31, Sarnp, Ormdl2, Rmnd1, Dcph1,
Vps13a, Polr2a, Kdm5a, Tbca, Gpatch8, Tbc1d24, Snw1, Tubb2b, Hdac11, Cyrib, Poc5, Bzw1, Tcf25, Sfi1, Fxr2, Sirt4, Ppp1r8, Hnrnpa1, Cbx5, Cdk11b, Yes1, Spty2d1, Sms, Pbdc1, Camta1,
Nop14, Grk4, Ndel1, Krabd3, Gm8978, Casp2, Tssc4, Morc3, Camsap2, Inhbe, Gdi2, Cdk8, Atg16l1, Vkorc1l1, Ywhag, Pcnx3, Mis18a, Map3k11, Pcmtd2, 4921504E06Rik, B3galnt2, Ing4, Hamp, Erlin1, Vars2,
Spring1, Rnft2, Pbld2, Lig4, Itpripl1, Hnrnph3, Smarcd2, Slc7a11, Polr2e, Bfar, Spg11, Wbp2, Pdcd5, Pias4, Nme1, Myom2, Hes6, Sec14l1, Pkd2l2, H2-DMa, Brd2, Qtrt2, Ccdc191, Ino80c, Cpeb3,
Naa40, Nopchap1, Asnsd1, Asdurf, Tor1aip2, Tor1aip1, Letm2, Exosc4, Tmem198b, Dsn1, Dnajc14, Copz1, Znhit1, Tpr, Plod3, Odr4, Krtap16-1, Anapc10, Abce1, Tia1, Sars1, Rps26, Lrrc75b, Echdc1, Yipf2,
Timm29, Rab6a, Rangap1, Pex5l, Usp1, Tmpo, Eif3e, Rnf8, Kifap3, Fam98a, Dazap1, Best3, Trappc10, Setd4, Krtap17-1, Nefh, Ap1b1, Shmt2, Trappc2b, Unk, Rmnd5a, Slc33a1, Ndufs8, Haghl, Ccdc78,
Rpl3, Glrx3, Rprd2, Ndufa8, Morn5, Med1, Ipp, Insig2, Eif2s2, Tmem127, Ppp1r10, Pcnx4, Mrps18b, Ciao1, Ppp6r1, Ppp1r37, Slc35b1, Picalm, Cox6a1, Zfp948, Lsm14b, Gtf2h4, Gatad2b, Eif2ak3, Acat1,
Tyw5, Maip1, Fbxo31, Cfap97, Mrpl17, Tmcc1, Park7, Txndc9, Tecr, Eif5b, Clpx, Zfp94, Daglb, Dad1, Actn4, Abhd4, Fbxo5, Zmynd19, Zxdc, Ralgapb, Obsl1, Btbd10, Zfp142, Stx18, Bcs1l,
Slc39a10, Pop7, Lgmn, Or5c1, Mafg, Ankrd55, Ttc9c, P4hb, Hnrnpul2, Mettl23, Swsap1, Stx3, Ppil3, Nt5c3, Nif3l1, Slc68a1, Katnal1, Ints10, C1galt1c1, Atp2b4, Serbp1, Npm1, Cfap298, Zc2hc1c, Fmc1,
D630045J12Rik, Acyp1, Zfp516, E2f2, Asb8, Ubb, Rps16, Klk1, Grhl2, Castor2, Zfp959, Trim25, Ppp2ca, Pa2g4, Capza2, Timm21, Mrpl12, Fbxo15, Chordc1, Prpf3, Smg9, Actb, U2af1, Lsm2, Garem1,
Smc5, Ralbp1, Mlec, Inppl1, Dennd2c, Aqp8, Vcpip1, Ssu72, Oacyl, Kbtbd3, Ctbp2, Aasdhppt, Eps15l1, Cib3, Usp8, Ufsp2, Cyth1, Arih1, Angel2, Cfap96, Mtfr2, Eeig1, Arid1a, Zfyve26, Sspn,
Rad51b, Ppp1r12b, Prpf38b, Nagk, Mrpl44, Stard7, Grip2, Alg8, Tmem205, Ccdc159, Zdhhc6, Zdhhc24, Vti1a, Ube2j2, Tfg, Gpank1, Csnk2b, Ift38, Chchd2, Actn3, 1700037C18Rik, Slc2a1, Msra, Eif4e, Slc25a25,
Atp6v0d1, Trappc5, Cdk12, Adam22, Mrps14, Mapk7, Ttc39a, Tcf3, Rbsn, Ranbp2, Foxj3, Brk1, Zfp408, Rsrp1, Tmx3, Taf13, Rnf130, Rbm14, Paip2, Gm21992, Rbm39, Ankhd1, Capn10, B230219D22Rik, Tnrc6c,
Taf15, Rpia, Pex3, Pcdh9, Ing3, Gabpb2, Adat2, Gpn3, Fam216a, Eid2, Ttc41, Hsp90b1, Zfp91, Polr3k, Lpxn, Kat7, Golga1, Pelo, Epg5, Kdm5c, Pitpnb, Guk1, Rfxank, Mef2bl, G3bp2,
Borcs8, Wdr75, Ska2, Prr11, Uros, Bccip, Tasor2, Zfp623, Tubg2, Smg7, Sfxn3, Prdm4, Pdzd7, Hnrnpc, Eya2, E2f6, Ddx42, Ddx20, Cnpy3, Ccdc47, Ing1, Uvssa, Ccs, Ccdc87, Zfp180,
Ankrd46, Akna, Stxbp5, Senp5, Muc5b, Ugp2, Trip12, Tdrd7, Serpina11, Rec8, Ppfia1, Hnrnpa3, Fbxo36, Ddx56, Arf1, Ube4b, Rpl5, Eif4g1, Bhlhb9, Rap2b, Pccb, Abhd18, Vta1, Gsk3a, G2e3,
Tbc1d17, Sfpq, Rnase1, Nabp2, Mcm7, Gnpda1, Fdxacb1, Clpb, Ap4m1, Akt1s1, Cfap68, Pgrmc2, Mtfmt, Slx9, Slc16a13, Tpp2, Sart1, Ndufv1, Atf6, Naxe, Gtpbp3, Ccnt2, Dynlt2b, Zpbp2, Utp18
